Cell type: Megakaryocyte progenitor cell, Venous blood
Species: Homo sapiens
Database: CellMarker 2.0
Cell Ontology: CL:0000553
Papers: Genetic landscape and autoimmunity of monocytes in developing Vogt-Koyanagi-Harada disease. Proceedings of the National Academy of Sciences of the United States of America 2020 (PMID 32989127)
Tissue: Venous blood
Condition: normal

Marker genes (3):
- PF4 (platelet factor 4): experiment (PMID 32989127)
- PPBP (pro-platelet basic protein): experiment (PMID 32989127)
- PLA2G12A (phospholipase A2 group XIIA): experiment (PMID 32989127)
